Organism: Homo sapiens
Source: KEA3, GTEx.coexp library
Content: genes co-expressed with the kinase across GTEx samples

Co-expressed genes (300):
HS3ST6, PLA2G2F, TRIM29, ATP6V1C2, LINC01254, STARD5, EPHB3, TMPRSS13, LYPD5, GJB3, C6orf15, IGFL3, CENPP, FGFR3, LAMB4, ZNF750, PERP, LINC02067, EDDM13, REEP4, WNT16, MLIP-IT1, LCE2D, LCE1F, WFDC5,
AHNAK2, PPP1R13L, DAPL1, CDX4, LINC02560, KLF4, SBSN, DGCR2, ARHGEF19, DSP, POU3F1, PTPN13, CALML5, XKRX, LINC00640, KLK7, LCE5A, TNS4, LCE1A, KPLCE, IL20RA, OSBPL2, SDR16C5, ACAD9, SDR42E1,
TCHP, ADGRF2P, KRT73-AS1, SLC39A2, CYP27C1, TMEM254, CDHR1, DLX5, SLC10A6, EPHB6, LYPD6B, LRIT2, TMEM86A, SPPL3, LDB1, LORICRIN, UGT3A2, SGPL1, ALOXE3, SERPINB12, KRT2, TNFRSF19, XCR1, PLA2G3, EFNA4,
MARK2, IL20RB, KLK5, KRT80, LINC01550, BCL11B, BICDL1, GPR87, TGM5, CERS3, RARG, RDH12, CTNNBIP1, LYPD3, LGALSL, ASPRV1, BNIPL, KLC3, SPTLC3, RAPGEFL1, ADCK2, FLG, GPRIN2, ACVR1B, GAL3ST4,
ACVR2A, MPZL3, NKPD1, BPIFC, CDC42BPG, LCE2C, SP6, NECTIN4, SACK1C, VANGL2, PSAPL1, CCDC120, TFAP2A, IGFL2, GJB5, IL36RN, SYT8, CAPNS2, COL17A1, LTB4R2, ELOVL4, IL36R, TRPV3, TFAP2C, WNT3,
DLX3, HR, ALOX12B, ZNF385A, OVCH2, DCT, LAMTOR4, LCE6A, SACK1G, LCE2B, PKP3, MLANA, KLK11, IL38, RAB38, SLC12A9-AS1, CYP4F22, KRT42P, RORA, SAPCD1, IRF6, DEGS1, LIPK, GLTP, LINC01527,
CLEC2A, DSC1, BAIAP2, C2CD4D, IL36G, FOXN1, LARGE2, HNRNPA1P33, POF1B, CWH43, WNT7B, PKP1, TYR, CLDN1, RNF39, BICD2, SDC1, SMAD5-AS1, ZBTB7B, CARD14, LCE1C, FAM110A, C3orf52, CASZ1, CELSR1,
BLMH, ASCL2, EXPH5, MINK1, JUP, ZNF273, DMKN, KPRP, TNFRSF18, TET3, ACER1, LTB4R, THEM5, MYCL, TREX2, LCE2A, PLEKHN1, OR5P2, RPS15, GATA3, SERPINB5, LINC01805, TMEM154, SPTSSB, KLRF2,
IRX3, GSDMA, TUFT1, ELL3, ABCA12, RNF227, MMS19, CCL27, KRT14, GRHL2, HOPX, PGAP2, GAN, DSG1, OVOL1-AS1, LCE4A, PLA2G4E, ANKRD35, ABHD12B, TRPM1, AATBC, HOXC13-AS, EFNA3, KREMEN2, CARD18,
PPP1R14C, LINC02570, TLCD3A, LINC02247, KCNK7, DLK2, EPHX3, FLG2, KRT1, SERPINA12, SACK1B, IL17RE, CPA4, IL36B, RPS6KB2, JAG2, KRT77, CD1A, GSTO2, RAB40C, ARHGEF5, OR5P3, KRT23, TP63, ETV3,
VAV3, PNPLA1, LRP4-AS1, CXADR, GJB4, NLRP10, ADGRF4, POU2F3, KRTDAP, PLA2G4F, PGLYRP3, TOP6BL, PGLYRP4, TMEM45A, WNT4, KRT10, CDSN, DNASE1L2, IDE, COL7A1, SLC46A2, DEGS2, NIPAL4, IFFO2, UNC93A,
PLA2G4E-AS1, CASP14, LIPM, IL37, DSC3, SERPINB7, PARD6G, TSNARE1, MAP3K1, RDH13, LINC00681, SDR9C7, AADACL2, TRIM62, CD207, LGALS7, ALDH3B2, CAMSAP3, LCE1B, FGF22, PHLDB3, ACBD3-AS1, TINCR, IRX4, LY6G6C

Kinase: ANKK1 (ankyrin repeat and kinase domain containing 1)
